Organism: Homo sapiens
Source: Enrichr library DisGeNET
Set type: genes associated with a disease
Resource: https://www.disgenet.org

Genes (117):
- CARTPT (CART prepropeptide)
- HTR2C (5-hydroxytryptamine receptor 2C)
- LEPR (leptin receptor)
- NPY (neuropeptide Y)
- SIRT1 (sirtuin 1)
- MT-TQ (mitochondrially encoded tRNA glutamine)
- UCP2 (uncoupling protein 2)
- BRCA1 (BRCA1 DNA repair associated)
- PTGES (prostaglandin E synthase)
- HLA-B (major histocompatibility complex, class I, B)
- SST (somatostatin)
- GIP (gastric inhibitory polypeptide)
- DHDDS (dehydrodolichyl diphosphate synthase subunit)
- C1QL3 (complement C1q like 3)
- MLX (MAX dimerization protein MLX)
- MT-TH (mitochondrially encoded tRNA histidine)
- SMAD4 (SMAD family member 4)
- GLP1R (glucagon like peptide 1 receptor)
- MT-ND5 (mitochondrially encoded NADH dehydrogenase 5)
- AVPR2 (arginine vasopressin receptor 2)
- IL1B (interleukin 1 beta)
- BW16
- GCG (glucagon)
- MAGEL2 (MAGE family member L2)
- TNFRSF1A (TNF receptor superfamily member 1A)
- IAPP (islet amyloid polypeptide)
- MMACHC (metabolism of cobalamin associated C)
- HMGB1 (high mobility group box 1)
- MT-TF (mitochondrially encoded tRNA phenylalanine)
- HLCS (holocarboxylase synthetase)
- SLC4A1 (solute carrier family 4 member 1 (Diego blood group))
- TAC1 (tachykinin precursor 1)
- COMT (catechol-O-methyltransferase)
- ADIPOQ (adiponectin, C1Q and collagen domain containing)
- GDF15 (growth differentiation factor 15)
- ATM (ATM serine/threonine kinase)
- CCK (cholecystokinin)
- SFTPA1 (surfactant protein A1)
- UCN2 (urocortin 2)
- UCN3 (urocortin 3)
- TNFRSF10A (TNF receptor superfamily member 10a)
- SLC46A1 (solute carrier family 46 member 1)
- MT-CO3 (mitochondrially encoded cytochrome c oxidase III)
- NTRK3 (neurotrophic receptor tyrosine kinase 3)
- MT-ND1 (mitochondrially encoded NADH dehydrogenase 1)
- FASN (fatty acid synthase)
- BDNF (brain derived neurotrophic factor)
- MT-TL1 (mitochondrially encoded tRNA leucine 1 (UUA/G))
- BRCA2 (BRCA2 DNA repair associated)
- SCARB2 (scavenger receptor class B member 2)
- GHRL (ghrelin and obestatin prepropeptide)
- MT-ND4 (mitochondrially encoded NADH dehydrogenase 4)
- ARG1 (arginase 1)
- GLA (galactosidase alpha)
- GBA1 (glucosylceramidase beta 1)
- MMUT (methylmalonyl-CoA mutase)
- PYY3 (peptide YY 3 (pseudogene))
- AQP2 (aquaporin 2)
- PTPN22 (protein tyrosine phosphatase non-receptor type 22)
- CRHR1 (corticotropin releasing hormone receptor 1)
- IFNA2 (interferon alpha 2)
- H2AX (H2A.X variant histone)
- MC4R (melanocortin 4 receptor)
- MT-TW (mitochondrially encoded tRNA tryptophan)
- TP53 (tumor protein p53)
- MT-CO2 (mitochondrially encoded cytochrome c oxidase II)
- ADIPOR1 (adiponectin receptor 1)
- IL12B (interleukin 12B)
- CHPT1 (choline phosphotransferase 1)
- MMADHC (metabolism of cobalamin associated D)
- IL1RN (interleukin 1 receptor antagonist)
- ARVCF (ARVCF delta catenin family member)
- PAX5 (paired box 5)
- HTR2A (5-hydroxytryptamine receptor 2A)
- MT-TS1 (mitochondrially encoded tRNA serine 1 (UCN))
- CCND1 (cyclin D1)
- HMBS (hydroxymethylbilane synthase)
- PALLD (palladin, cytoskeletal associated protein)
- IGH (immunoglobulin heavy locus)
- CDKN2A (cyclin dependent kinase inhibitor 2A)
- ALB (albumin)
- FAAH (fatty acid amide hydrolase)
- SLC19A2 (solute carrier family 19 member 2)
- MT-ND6 (mitochondrially encoded NADH dehydrogenase 6)
- CRHR2 (corticotropin releasing hormone receptor 2)
- HTR3B (5-hydroxytryptamine receptor 3B)
- LEP (leptin)
- TINAGL1 (tubulointerstitial nephritis antigen like 1)
- NPY2R (neuropeptide Y receptor Y2)
- MT-TS2 (mitochondrially encoded tRNA serine 2 (AGU/C))
- OXT (oxytocin/neurophysin I prepropeptide)
- RMC1 (regulator of MON1-CCZ1)
- ALPL (alkaline phosphatase, biomineralization associated)
- HTR2B (5-hydroxytryptamine receptor 2B)
- POMC (proopiomelanocortin)
- NMU (neuromedin U)
- GHSR (growth hormone secretagogue receptor)
- CRH (corticotropin releasing hormone)
- TNF (tumor necrosis factor)
- IL2 (interleukin 2)
- PALB2 (partner and localizer of BRCA2)
- PYY (peptide YY)
- GHS (Goldenhar syndrome)
- DAXX (death domain associated protein)
- KRAS (KRas proto-oncogene, GTPase)
- STAT3 (signal transducer and activator of transcription 3)
- TRPC7 (transient receptor potential cation channel subfamily C member 7)
- ATRX (ATRX chromatin remodeler)
- SLC6A4 (solute carrier family 6 member 4)
- OR2AG1 (olfactory receptor family 2 subfamily AG member 1)
- IL6 (interleukin 6)
- AGRP (agouti related neuropeptide)
- MT-CO1 (mitochondrially encoded cytochrome c oxidase I)
- ECT (centralopathic epilepsy)
- UCP3 (uncoupling protein 3)
- ADIPOR2 (adiponectin receptor 2)
- HTR4 (5-hydroxytryptamine receptor 4)

Gene set: Anorexia
